Organism: Mus musculus
Source: miEAA, miRTarBase mature

microRNAs (1):
mmu-let-7b-5p

microRNA set: Tubb4a
